# LINC01304

Organism: Homo sapiens
Source: Enrichr library lncHUB lncRNA Co-Expression
Set type: genes whose expression correlates most with the named gene across public RNA-seq samples
Resource: https://amp.pharm.mssm.edu/lnchub/

Genes (100):
- ACSBG2 (acyl-CoA synthetase bubblegum family member 2)
- ACTL7A (actin like 7A)
- ACTL7B (actin like 7B)
- ACTL9 (actin like 9)
- ACTRT2 (actin related protein T2)
- ADAM30 (ADAM metallopeptidase domain 30)
- ANKRD7 (ankyrin repeat domain 7)
- BOD1L2 (biorientation of chromosomes in cell division 1 like 2)
- BPIFA3 (BPI fold containing family A member 3)
- C10orf62 (chromosome 10 open reading frame 62)
- C16orf78 (chromosome 16 open reading frame 78)
- C16orf82 (chromosome 16 open reading frame 82)
- C20orf173 (chromosome 20 open reading frame 173)
- CATSPER4 (cation channel sperm associated 4)
- CBLL2 (Cbl proto-oncogene like 2)
- CCDC42 (coiled-coil domain containing 42)
- CCDC70 (coiled-coil domain containing 70)
- CCT8L2 (chaperonin containing TCP1 subunit 8 like 2)
- CETN1 (centrin 1)
- CIMIP4 (ciliary microtubule inner protein 4)
- CMTM2 (CKLF like MARVEL transmembrane domain containing 2)
- CST8 (cystatin 8)
- CYLC2 (cylicin 2)
- DAOA (D-amino acid oxidase activator)
- DEFB105A (defensin beta 105A)
- DEFB118 (defensin beta 118)
- DEPDC4 (DEP domain containing 4)
- DKKL1 (dickkopf like acrosomal protein 1)
- EXD1 (exonuclease 3'-5' domain containing 1)
- FAM221B (family with sequence similarity 221 member B)
- FAM24A (family with sequence similarity 24 member A)
- GARIN3 (golgi associated RAB2 interactor family member 3)
- GJD4 (gap junction protein delta 4)
- GK2 (glycerol kinase 2)
- GLT6D1 (glycosyltransferase 6 domain containing 1)
- GOLGA6A (golgin A6 family member A)
- GOLGA6B (golgin A6 family member B)
- GOLGA6C (golgin A6 family member C)
- GOLGA6D (golgin A6 family member D)
- GOLGA8F (golgin A8 family member F)
- GOLGA8G (golgin A8 family member G)
- GSTT4 (glutathione S-transferase theta 4)
- H1-7 (H1.7 linker histone)
- HMGB4 (high mobility group box 4)
- IQCF2 (IQ motif containing F2)
- IQCF3 (IQ motif containing F3)
- IRGC (immunity related GTPase cinema)
- KIF2B (kinesin family member 2B)
- LELP1 (late cornified envelope like proline rich 1)
- LYPD4 (LY6/PLAUR domain containing 4)
- MGAT4D (MGAT4 family member D)
- NFILZ (NFIL3 like basic leucine zipper)
- ODF1 (outer dense fiber of sperm tails 1)
- OR10K1 (olfactory receptor family 10 subfamily K member 1)
- OR2B3 (olfactory receptor family 2 subfamily B member 3)
- OR4K2 (olfactory receptor family 4 subfamily K member 2)
- OR5A1 (olfactory receptor family 5 subfamily A member 1)
- OR5AP2 (olfactory receptor family 5 subfamily AP member 2)
- OR5W2 (olfactory receptor family 5 subfamily W member 2)
- OR6S1 (olfactory receptor family 6 subfamily S member 1)
- OR9Q1 (olfactory receptor family 9 subfamily Q member 1)
- P3R3URF (PIK3R3 upstream open reading frame)
- PDHA2 (pyruvate dehydrogenase E1 subunit alpha 2)
- PGK2 (phosphoglycerate kinase 2)
- PHF7 (PHD finger protein 7)
- POM121L12 (POM121 transmembrane nucleoporin like 12)
- PPP3R2 (protein phosphatase 3 regulatory subunit B, beta)
- PRM1 (protamine 1)
- PRM2 (protamine 2)
- PRM3 (protamine 3)
- PROP1 (PROP paired-like homeobox 1)
- PRR30 (proline rich 30)
- PRSS37 (serine protease 37)
- SCP2D1 (SCP2 sterol binding domain containing 1)
- SEPTIN12 (septin 12)
- SLC19A4P (solute carrier family 19 member 4, pseudogene)
- SLC35G3 (solute carrier family 35 member G3)
- SLC35G4 (solute carrier family 35 member G4)
- SLC35G5 (solute carrier family 35 member G5)
- SPATA3 (spermatogenesis associated 3)
- SPEM1 (spermatid maturation 1)
- SPEM2 (SPEM family member 2)
- SPPL2C (signal peptide peptidase like 2C)
- SSMEM1 (serine rich single-pass membrane protein 1)
- SUN5 (Sad1 and UNC84 domain containing 5)
- TAAR5 (trace amine associated receptor 5)
- TEX38 (testis expressed 38)
- TEX44 (testis expressed 44)
- TEX51 (testis expressed 51)
- TEX54 (testis expressed 54)
- TMCO5A (transmembrane and coiled-coil domains 5A)
- TMEM225 (transmembrane protein 225)
- TNP2 (transition protein 2)
- TPD52L3 (TPD52 like 3)
- TRIM75 (tripartite motif containing 75)
- TSSK1B (testis specific serine kinase 1B)
- UBQLN3 (ubiquilin 3)
- ZIM3 (zinc finger imprinted 3)
- ZNRF4 (zinc and ring finger 4)
- ZPBP (zona pellucida binding protein)
